levobupivacaine
Homo sapiens, Probes & Drugs

Targets (8):
- CYP1A2 (cytochrome P450 family 1 subfamily A member 2): biochemical pActivity 5.3
- CYP2D6 (cytochrome P450 family 2 subfamily D member 6 (gene/pseudogene)): biochemical pActivity 6.3; cellular pActivity 6.71
- CYP3A4 (cytochrome P450 family 3 subfamily A member 4): biochemical pActivity 5.0
- IMPA1 (inositol monophosphatase 1): biochemical pActivity 8.0
- KCNH2 (potassium voltage-gated channel subfamily H member 2): biochemical pActivity 4.68; cellular pActivity 4.48
- SCN10A (sodium voltage-gated channel alpha subunit 10): inhibitor
- SCN4A (sodium voltage-gated channel alpha subunit 4): blocker; drug target
- TSHR (thyroid stimulating hormone receptor): biochemical pActivity 5.2
